Organism: Homo sapiens
Source: Rat Genome Database disease ontology annotations
Evidence codes: IAGP association of genotype and phenotype

Genes annotated directly (1):
- ADCY5 (adenylate cyclase 5): IAGP from ClinVar; IAGP from OMIM; IAGP from ClinVar PMID:25741868

Disease: NEURODEVELOPMENTAL DISORDER WITH HYPERKINETIC MOVEMENTS AND DYSKINESIA
This disease is an autosomal recessive complex neurologic disorder characterized by severe global developmental delay with axial hypotonia, impaired intellectual development, poor overall growth, and abnormal involuntary hyperkinetic movements, including dystonia, myoclonus, spasticity, and orofacial dyskinesia.
Identifier: DOID:9000100
Synonyms: NEDHYD
Parent terms: is a Hyperkinesis; is a Neurodevelopmental Disorders
